Cell type: Myl2, Kidney
Species: Homo sapiens
Database: singleCellBase
Papers: Single cell transcriptomics identifies focal segmental glomerulosclerosis remission endothelial biomarker
Tissue: Kidney

Markers, PMID 32107344 (1):
- HLA-DQB1 (major histocompatibility complex, class II, DQ beta 1)
